Gene set: Triiodothyronine, Reverse
Species: Homo sapiens
Database: Harmonizome dataset CTD Gene-Chemical Interactions
Link: http://ctdbase.org/detail.go?type=chem&acc=D014285
Set type: chemical
Association: gene-chemical associations by manual literature curation
Measurement: association by literature curation

Genes (12):
SULT1A1, SOD2, THRB, TNF, DIO1, NFKBIA, SULT1A3, P4HB, SOD1, BCL2, NFKB1, RELA
